microRNA set: protein self-association (GO:0043621)
Species: Homo sapiens
Database: miEAA, GO Annotations indirect mature

microRNAs (907):
hsa-let-7a-5p, hsa-let-7b-5p, hsa-let-7c-3p, hsa-let-7c-5p, hsa-let-7e-5p, hsa-let-7f-2-3p, hsa-let-7f-5p, hsa-let-7g-3p, hsa-miR-1-3p, hsa-miR-100-5p, hsa-miR-101-3p, hsa-miR-103a-3p, hsa-miR-103b, hsa-miR-105-5p, hsa-miR-106a-5p, hsa-miR-106b-3p, hsa-miR-106b-5p, hsa-miR-107, hsa-miR-10a-5p, hsa-miR-10b-5p, hsa-miR-1181, hsa-miR-1182, hsa-miR-1183, hsa-miR-1184, hsa-miR-1185-1-3p,
hsa-miR-1185-2-3p, hsa-miR-1200, hsa-miR-1203, hsa-miR-1206, hsa-miR-1207-3p, hsa-miR-1207-5p, hsa-miR-1208, hsa-miR-122-5p, hsa-miR-1225-3p, hsa-miR-1228-3p, hsa-miR-1229-3p, hsa-miR-1229-5p, hsa-miR-1233-3p, hsa-miR-1233-5p, hsa-miR-1236-3p, hsa-miR-1236-5p, hsa-miR-124-3p, hsa-miR-1246, hsa-miR-1247-3p, hsa-miR-1247-5p, hsa-miR-1249-5p, hsa-miR-1252-3p, hsa-miR-1252-5p, hsa-miR-1257, hsa-miR-125a-3p,
hsa-miR-125a-5p, hsa-miR-125b-1-3p, hsa-miR-125b-5p, hsa-miR-126-3p, hsa-miR-126-5p, hsa-miR-1260b, hsa-miR-1262, hsa-miR-1264, hsa-miR-1267, hsa-miR-127-5p, hsa-miR-1270, hsa-miR-1271-3p, hsa-miR-1271-5p, hsa-miR-1273h-3p, hsa-miR-1273h-5p, hsa-miR-1277-5p, hsa-miR-128-1-5p, hsa-miR-128-2-5p, hsa-miR-1285-3p, hsa-miR-129-1-3p, hsa-miR-1290, hsa-miR-1291, hsa-miR-1295b-5p, hsa-miR-1296-3p, hsa-miR-1296-5p,
hsa-miR-1301-3p, hsa-miR-1303, hsa-miR-1304-3p, hsa-miR-1306-5p, hsa-miR-130a-3p, hsa-miR-130a-5p, hsa-miR-130b-3p, hsa-miR-130b-5p, hsa-miR-132-3p, hsa-miR-1321, hsa-miR-1323, hsa-miR-1343-5p, hsa-miR-135b-3p, hsa-miR-136-5p, hsa-miR-138-2-3p, hsa-miR-138-5p, hsa-miR-140-3p, hsa-miR-141-3p, hsa-miR-141-5p, hsa-miR-142-3p, hsa-miR-142-5p, hsa-miR-143-5p, hsa-miR-144-3p, hsa-miR-1468-3p, hsa-miR-146a-5p,
hsa-miR-146b-3p, hsa-miR-146b-5p, hsa-miR-148a-3p, hsa-miR-148b-3p, hsa-miR-149-3p, hsa-miR-149-5p, hsa-miR-150-3p, hsa-miR-150-5p, hsa-miR-151a-5p, hsa-miR-152-3p, hsa-miR-1537-5p, hsa-miR-1538, hsa-miR-155-3p, hsa-miR-155-5p, hsa-miR-15a-5p, hsa-miR-15b-5p, hsa-miR-16-1-3p, hsa-miR-16-5p, hsa-miR-17-3p, hsa-miR-17-5p, hsa-miR-181a-5p, hsa-miR-181b-5p, hsa-miR-181c-5p, hsa-miR-181d-5p, hsa-miR-182-5p,
hsa-miR-1827, hsa-miR-184, hsa-miR-185-3p, hsa-miR-185-5p, hsa-miR-186-3p, hsa-miR-186-5p, hsa-miR-188-5p, hsa-miR-18a-5p, hsa-miR-1908-5p, hsa-miR-1909-3p, hsa-miR-190a-3p, hsa-miR-191-5p, hsa-miR-1910-3p, hsa-miR-1910-5p, hsa-miR-1912-3p, hsa-miR-1913, hsa-miR-1914-3p, hsa-miR-1914-5p, hsa-miR-1915-3p, hsa-miR-192-5p, hsa-miR-193a-5p, hsa-miR-193b-3p, hsa-miR-194-3p, hsa-miR-195-5p, hsa-miR-197-5p,
hsa-miR-1972, hsa-miR-19a-3p, hsa-miR-19a-5p, hsa-miR-19b-3p, hsa-miR-200a-3p, hsa-miR-200a-5p, hsa-miR-200b-3p, hsa-miR-200b-5p, hsa-miR-200c-3p, hsa-miR-203a-3p, hsa-miR-204-5p, hsa-miR-205-3p, hsa-miR-206, hsa-miR-208a-5p, hsa-miR-208b-5p, hsa-miR-20a-5p, hsa-miR-20b-5p, hsa-miR-21-5p, hsa-miR-211-5p, hsa-miR-2110, hsa-miR-2113, hsa-miR-2114-3p, hsa-miR-212-3p, hsa-miR-214-3p, hsa-miR-214-5p,
hsa-miR-215-3p, hsa-miR-215-5p, hsa-miR-216b-3p, hsa-miR-216b-5p, hsa-miR-218-5p, hsa-miR-219b-3p, hsa-miR-22-3p, hsa-miR-221-3p, hsa-miR-221-5p, hsa-miR-222-3p, hsa-miR-223-3p, hsa-miR-223-5p, hsa-miR-224-3p, hsa-miR-2278, hsa-miR-23a-3p, hsa-miR-23b-3p, hsa-miR-23c, hsa-miR-24-3p, hsa-miR-2467-3p, hsa-miR-25-3p, hsa-miR-25-5p, hsa-miR-2681-5p, hsa-miR-2682-3p, hsa-miR-2682-5p, hsa-miR-26a-1-3p,
hsa-miR-26a-5p, hsa-miR-26b-5p, hsa-miR-27a-3p, hsa-miR-27b-3p, hsa-miR-27b-5p, hsa-miR-28-3p, hsa-miR-28-5p, hsa-miR-2909, hsa-miR-296-3p, hsa-miR-297, hsa-miR-298, hsa-miR-299-3p, hsa-miR-29a-3p, hsa-miR-29b-3p, hsa-miR-29c-3p, hsa-miR-300, hsa-miR-302a-3p, hsa-miR-302a-5p, hsa-miR-302b-3p, hsa-miR-302c-3p, hsa-miR-302c-5p, hsa-miR-302d-3p, hsa-miR-302e, hsa-miR-302f, hsa-miR-3064-5p,
hsa-miR-3065-3p, hsa-miR-3065-5p, hsa-miR-30a-3p, hsa-miR-30a-5p, hsa-miR-30b-3p, hsa-miR-30b-5p, hsa-miR-30c-1-3p, hsa-miR-30c-2-3p, hsa-miR-30c-5p, hsa-miR-30d-3p, hsa-miR-30d-5p, hsa-miR-30e-3p, hsa-miR-30e-5p, hsa-miR-31-3p, hsa-miR-3119, hsa-miR-3120-3p, hsa-miR-3122, hsa-miR-3126-5p, hsa-miR-3132, hsa-miR-3135a, hsa-miR-3135b, hsa-miR-3137, hsa-miR-3140-3p, hsa-miR-3145-3p, hsa-miR-3148,
hsa-miR-3150a-3p, hsa-miR-3150b-3p, hsa-miR-3152-5p, hsa-miR-3157-5p, hsa-miR-3163, hsa-miR-3165, hsa-miR-3167, hsa-miR-3173-3p, hsa-miR-3173-5p, hsa-miR-3174, hsa-miR-3175, hsa-miR-3178, hsa-miR-3179, hsa-miR-3180-5p, hsa-miR-3184-3p, hsa-miR-3184-5p, hsa-miR-3185, hsa-miR-3190-5p, hsa-miR-3192-3p, hsa-miR-3192-5p, hsa-miR-3198, hsa-miR-32-3p, hsa-miR-32-5p, hsa-miR-3202, hsa-miR-320a-3p,
hsa-miR-320b, hsa-miR-320c, hsa-miR-320d, hsa-miR-323a-3p, hsa-miR-323a-5p, hsa-miR-324-3p, hsa-miR-324-5p, hsa-miR-329-3p, hsa-miR-330-3p, hsa-miR-330-5p, hsa-miR-335-3p, hsa-miR-335-5p, hsa-miR-33a-3p, hsa-miR-33a-5p, hsa-miR-33b-5p, hsa-miR-340-5p, hsa-miR-342-3p, hsa-miR-34a-5p, hsa-miR-34b-5p, hsa-miR-34c-5p, hsa-miR-3529-3p, hsa-miR-3606-5p, hsa-miR-3609, hsa-miR-361-3p, hsa-miR-3612,
hsa-miR-3613-3p, hsa-miR-3616-5p, hsa-miR-362-3p, hsa-miR-3621, hsa-miR-3622a-3p, hsa-miR-3622b-3p, hsa-miR-3622b-5p, hsa-miR-3646, hsa-miR-3652, hsa-miR-3658, hsa-miR-3659, hsa-miR-3660, hsa-miR-3665, hsa-miR-367-5p, hsa-miR-3671, hsa-miR-3678-3p, hsa-miR-3679-3p, hsa-miR-3680-3p, hsa-miR-3681-5p, hsa-miR-3685, hsa-miR-3686, hsa-miR-3688-3p, hsa-miR-3688-5p, hsa-miR-3689a-3p, hsa-miR-3689b-3p,
hsa-miR-3689c, hsa-miR-369-3p, hsa-miR-370-3p, hsa-miR-3714, hsa-miR-371b-3p, hsa-miR-372-3p, hsa-miR-373-3p, hsa-miR-374a-5p, hsa-miR-374b-5p, hsa-miR-375-3p, hsa-miR-377-3p, hsa-miR-377-5p, hsa-miR-378a-5p, hsa-miR-378b, hsa-miR-382-5p, hsa-miR-383-3p, hsa-miR-384, hsa-miR-3913-5p, hsa-miR-3915, hsa-miR-3926, hsa-miR-3928-3p, hsa-miR-3929, hsa-miR-3941, hsa-miR-3944-5p, hsa-miR-3976,
hsa-miR-409-3p, hsa-miR-410-3p, hsa-miR-412-3p, hsa-miR-423-3p, hsa-miR-423-5p, hsa-miR-424-5p, hsa-miR-4257, hsa-miR-4260, hsa-miR-4267, hsa-miR-4268, hsa-miR-4271, hsa-miR-4276, hsa-miR-4284, hsa-miR-4286, hsa-miR-429, hsa-miR-4300, hsa-miR-4302, hsa-miR-4306, hsa-miR-4309, hsa-miR-431-5p, hsa-miR-4320, hsa-miR-4323, hsa-miR-4324, hsa-miR-4327, hsa-miR-433-3p,
hsa-miR-4418, hsa-miR-4422, hsa-miR-4423-3p, hsa-miR-4423-5p, hsa-miR-4429, hsa-miR-4430, hsa-miR-4434, hsa-miR-4438, hsa-miR-4446-3p, hsa-miR-4446-5p, hsa-miR-4448, hsa-miR-4455, hsa-miR-4463, hsa-miR-4468, hsa-miR-4473, hsa-miR-4474-5p, hsa-miR-4476, hsa-miR-4477a, hsa-miR-4478, hsa-miR-4480, hsa-miR-4487, hsa-miR-4491, hsa-miR-4492, hsa-miR-4498, hsa-miR-449a,
hsa-miR-449b-5p, hsa-miR-449c-5p, hsa-miR-4503, hsa-miR-4504, hsa-miR-4505, hsa-miR-4508, hsa-miR-450a-1-3p, hsa-miR-450a-2-3p, hsa-miR-4510, hsa-miR-4511, hsa-miR-4514, hsa-miR-4516, hsa-miR-4517, hsa-miR-4524a-5p, hsa-miR-4524b-5p, hsa-miR-4526, hsa-miR-4531, hsa-miR-4533, hsa-miR-4536-5p, hsa-miR-454-3p, hsa-miR-454-5p, hsa-miR-455-3p, hsa-miR-455-5p, hsa-miR-4635, hsa-miR-4638-5p,
hsa-miR-4639-5p, hsa-miR-4640-5p, hsa-miR-4644, hsa-miR-4649-3p, hsa-miR-4650-5p, hsa-miR-4651, hsa-miR-4652-3p, hsa-miR-4653-3p, hsa-miR-4656, hsa-miR-4657, hsa-miR-4658, hsa-miR-4659a-3p, hsa-miR-4659a-5p, hsa-miR-4659b-3p, hsa-miR-4659b-5p, hsa-miR-4667-3p, hsa-miR-4667-5p, hsa-miR-4668-3p, hsa-miR-4668-5p, hsa-miR-4670-3p, hsa-miR-4671-3p, hsa-miR-4681, hsa-miR-4682, hsa-miR-4683, hsa-miR-4689,
hsa-miR-4690-3p, hsa-miR-4691-3p, hsa-miR-4692, hsa-miR-4693-3p, hsa-miR-4695-5p, hsa-miR-4697-3p, hsa-miR-4699-5p, hsa-miR-4700-5p, hsa-miR-4704-3p, hsa-miR-4709-3p, hsa-miR-4712-3p, hsa-miR-4716-5p, hsa-miR-4717-3p, hsa-miR-4717-5p, hsa-miR-4718, hsa-miR-4720-3p, hsa-miR-4720-5p, hsa-miR-4721, hsa-miR-4722-5p, hsa-miR-4723-5p, hsa-miR-4725-3p, hsa-miR-4726-3p, hsa-miR-4726-5p, hsa-miR-4728-5p, hsa-miR-4729,
hsa-miR-4731-5p, hsa-miR-4733-5p, hsa-miR-4735-5p, hsa-miR-4736, hsa-miR-4738-3p, hsa-miR-4739, hsa-miR-4743-5p, hsa-miR-4745-3p, hsa-miR-4747-3p, hsa-miR-4747-5p, hsa-miR-4753-3p, hsa-miR-4755-5p, hsa-miR-4756-5p, hsa-miR-4762-3p, hsa-miR-4762-5p, hsa-miR-4763-3p, hsa-miR-4768-3p, hsa-miR-4768-5p, hsa-miR-4775, hsa-miR-4777-3p, hsa-miR-4777-5p, hsa-miR-4778-5p, hsa-miR-4779, hsa-miR-4781-5p, hsa-miR-4784,
hsa-miR-4786-5p, hsa-miR-4789-3p, hsa-miR-4790-3p, hsa-miR-4795-3p, hsa-miR-4795-5p, hsa-miR-4796-3p, hsa-miR-4799-3p, hsa-miR-4802-5p, hsa-miR-4804-3p, hsa-miR-483-5p, hsa-miR-484, hsa-miR-485-5p, hsa-miR-486-5p, hsa-miR-489-3p, hsa-miR-490-3p, hsa-miR-491-3p, hsa-miR-491-5p, hsa-miR-493-5p, hsa-miR-494-3p, hsa-miR-495-5p, hsa-miR-497-3p, hsa-miR-497-5p, hsa-miR-4999-5p, hsa-miR-5001-5p, hsa-miR-5003-5p,
hsa-miR-5004-3p, hsa-miR-5006-3p, hsa-miR-5007-5p, hsa-miR-5008-3p, hsa-miR-5008-5p, hsa-miR-500b-3p, hsa-miR-501-3p, hsa-miR-5010-3p, hsa-miR-5011-5p, hsa-miR-502-3p, hsa-miR-503-5p, hsa-miR-504-3p, hsa-miR-504-5p, hsa-miR-5047, hsa-miR-505-3p, hsa-miR-505-5p, hsa-miR-5089-5p, hsa-miR-509-3-5p, hsa-miR-509-5p, hsa-miR-5093, hsa-miR-510-5p, hsa-miR-511-3p, hsa-miR-512-3p, hsa-miR-512-5p, hsa-miR-513b-3p,
hsa-miR-515-5p, hsa-miR-517a-3p, hsa-miR-517c-3p, hsa-miR-518c-3p, hsa-miR-518d-5p, hsa-miR-518e-5p, hsa-miR-518f-5p, hsa-miR-5190, hsa-miR-5192, hsa-miR-5193, hsa-miR-5194, hsa-miR-5195-5p, hsa-miR-5196-3p, hsa-miR-5196-5p, hsa-miR-5197-3p, hsa-miR-5197-5p, hsa-miR-519a-5p, hsa-miR-519b-5p, hsa-miR-519c-5p, hsa-miR-519d-3p, hsa-miR-519e-5p, hsa-miR-520a-3p, hsa-miR-520a-5p, hsa-miR-520b-3p, hsa-miR-520c-3p,
hsa-miR-520c-5p, hsa-miR-520d-3p, hsa-miR-520e-3p, hsa-miR-520f-3p, hsa-miR-520g-3p, hsa-miR-520g-5p, hsa-miR-520h, hsa-miR-522-3p, hsa-miR-522-5p, hsa-miR-523-5p, hsa-miR-525-5p, hsa-miR-526a-5p, hsa-miR-526b-3p, hsa-miR-526b-5p, hsa-miR-539-5p, hsa-miR-542-3p, hsa-miR-544b, hsa-miR-545-3p, hsa-miR-548aa, hsa-miR-548ae-3p, hsa-miR-548ah-3p, hsa-miR-548ah-5p, hsa-miR-548aj-3p, hsa-miR-548aj-5p, hsa-miR-548am-3p,
hsa-miR-548ap-3p, hsa-miR-548aq-3p, hsa-miR-548au-3p, hsa-miR-548av-3p, hsa-miR-548aw, hsa-miR-548b-3p, hsa-miR-548c-3p, hsa-miR-548f-5p, hsa-miR-548g-3p, hsa-miR-548g-5p, hsa-miR-548j-3p, hsa-miR-548l, hsa-miR-548n, hsa-miR-548o-3p, hsa-miR-548s, hsa-miR-548t-3p, hsa-miR-548x-3p, hsa-miR-548x-5p, hsa-miR-549a-3p, hsa-miR-550a-3-5p, hsa-miR-550a-5p, hsa-miR-550b-2-5p, hsa-miR-551b-5p, hsa-miR-552-3p, hsa-miR-552-5p,
hsa-miR-556-5p, hsa-miR-5572, hsa-miR-5582-3p, hsa-miR-5586-3p, hsa-miR-5586-5p, hsa-miR-5587-3p, hsa-miR-5588-5p, hsa-miR-5589-5p, hsa-miR-5590-3p, hsa-miR-5591-5p, hsa-miR-561-3p, hsa-miR-564, hsa-miR-567, hsa-miR-5680, hsa-miR-5683, hsa-miR-5685, hsa-miR-5687, hsa-miR-569, hsa-miR-5690, hsa-miR-5692a, hsa-miR-5692b, hsa-miR-5692c, hsa-miR-5693, hsa-miR-5698, hsa-miR-570-3p,
hsa-miR-5700, hsa-miR-5702, hsa-miR-5703, hsa-miR-573, hsa-miR-574-5p, hsa-miR-576-3p, hsa-miR-577, hsa-miR-578, hsa-miR-5787, hsa-miR-580-5p, hsa-miR-583, hsa-miR-586, hsa-miR-587, hsa-miR-590-3p, hsa-miR-595, hsa-miR-600, hsa-miR-603, hsa-miR-605-3p, hsa-miR-605-5p, hsa-miR-607, hsa-miR-6072, hsa-miR-6073, hsa-miR-6077, hsa-miR-608, hsa-miR-6083,
hsa-miR-6086, hsa-miR-6089, hsa-miR-6090, hsa-miR-612, hsa-miR-6124, hsa-miR-6127, hsa-miR-6128, hsa-miR-6129, hsa-miR-613, hsa-miR-6130, hsa-miR-6133, hsa-miR-615-3p, hsa-miR-619-3p, hsa-miR-619-5p, hsa-miR-620, hsa-miR-622, hsa-miR-627-3p, hsa-miR-630, hsa-miR-636, hsa-miR-638, hsa-miR-640, hsa-miR-646, hsa-miR-648, hsa-miR-649, hsa-miR-6499-3p,
hsa-miR-6499-5p, hsa-miR-650, hsa-miR-6501-5p, hsa-miR-6504-3p, hsa-miR-6504-5p, hsa-miR-6506-5p, hsa-miR-6507-3p, hsa-miR-6507-5p, hsa-miR-6508-3p, hsa-miR-651-3p, hsa-miR-6511a-5p, hsa-miR-6511b-5p, hsa-miR-6512-3p, hsa-miR-6513-5p, hsa-miR-6514-3p, hsa-miR-6515-3p, hsa-miR-6515-5p, hsa-miR-6516-5p, hsa-miR-652-3p, hsa-miR-656-3p, hsa-miR-657, hsa-miR-660-3p, hsa-miR-663a, hsa-miR-664b-5p, hsa-miR-665,
hsa-miR-668-3p, hsa-miR-6715b-3p, hsa-miR-6720-5p, hsa-miR-6722-3p, hsa-miR-6726-5p, hsa-miR-6731-5p, hsa-miR-6733-3p, hsa-miR-6734-5p, hsa-miR-6736-3p, hsa-miR-6737-3p, hsa-miR-6738-5p, hsa-miR-6740-5p, hsa-miR-6741-3p, hsa-miR-6746-5p, hsa-miR-6749-3p, hsa-miR-6751-5p, hsa-miR-6752-5p, hsa-miR-6754-3p, hsa-miR-6756-5p, hsa-miR-6758-5p, hsa-miR-6760-3p, hsa-miR-6760-5p, hsa-miR-6761-5p, hsa-miR-6763-5p, hsa-miR-6764-5p,
hsa-miR-6765-3p, hsa-miR-6766-5p, hsa-miR-6771-3p, hsa-miR-6771-5p, hsa-miR-6772-3p, hsa-miR-6773-3p, hsa-miR-6778-5p, hsa-miR-6779-5p, hsa-miR-6780a-5p, hsa-miR-6780b-5p, hsa-miR-6781-3p, hsa-miR-6781-5p, hsa-miR-6783-5p, hsa-miR-6785-5p, hsa-miR-6787-3p, hsa-miR-6787-5p, hsa-miR-6788-5p, hsa-miR-6790-3p, hsa-miR-6790-5p, hsa-miR-6792-5p, hsa-miR-6795-3p, hsa-miR-6797-5p, hsa-miR-6799-3p, hsa-miR-6799-5p, hsa-miR-6802-5p,
hsa-miR-6803-5p, hsa-miR-6807-5p, hsa-miR-6808-3p, hsa-miR-6808-5p, hsa-miR-6809-3p, hsa-miR-6810-5p, hsa-miR-6811-3p, hsa-miR-6811-5p, hsa-miR-6814-5p, hsa-miR-6815-5p, hsa-miR-6817-3p, hsa-miR-6818-5p, hsa-miR-6821-3p, hsa-miR-6821-5p, hsa-miR-6823-3p, hsa-miR-6825-5p, hsa-miR-6826-3p, hsa-miR-6827-5p, hsa-miR-6832-3p, hsa-miR-6833-3p, hsa-miR-6835-3p, hsa-miR-6835-5p, hsa-miR-6836-3p, hsa-miR-6837-3p, hsa-miR-6838-5p,
hsa-miR-6840-3p, hsa-miR-6842-3p, hsa-miR-6842-5p, hsa-miR-6844, hsa-miR-6847-3p, hsa-miR-6849-3p, hsa-miR-6849-5p, hsa-miR-6852-5p, hsa-miR-6853-5p, hsa-miR-6854-5p, hsa-miR-6856-5p, hsa-miR-6857-5p, hsa-miR-6858-5p, hsa-miR-6861-5p, hsa-miR-6864-5p, hsa-miR-6865-5p, hsa-miR-6866-3p, hsa-miR-6867-5p, hsa-miR-6870-3p, hsa-miR-6870-5p, hsa-miR-6871-5p, hsa-miR-6873-3p, hsa-miR-6873-5p, hsa-miR-6875-3p, hsa-miR-6875-5p,
hsa-miR-6876-5p, hsa-miR-6878-5p, hsa-miR-6879-3p, hsa-miR-6880-5p, hsa-miR-6882-3p, hsa-miR-6882-5p, hsa-miR-6883-3p, hsa-miR-6883-5p, hsa-miR-6884-5p, hsa-miR-6885-3p, hsa-miR-6887-3p, hsa-miR-6890-3p, hsa-miR-6891-3p, hsa-miR-6891-5p, hsa-miR-6893-3p, hsa-miR-6893-5p, hsa-miR-6895-3p, hsa-miR-7-1-3p, hsa-miR-7-2-3p, hsa-miR-7-5p, hsa-miR-7106-5p, hsa-miR-7107-5p, hsa-miR-7110-3p, hsa-miR-7110-5p, hsa-miR-7111-5p,
hsa-miR-7150, hsa-miR-7151-3p, hsa-miR-7151-5p, hsa-miR-7152-5p, hsa-miR-7154-5p, hsa-miR-7156-3p, hsa-miR-7157-3p, hsa-miR-7160-5p, hsa-miR-744-3p, hsa-miR-744-5p, hsa-miR-758-3p, hsa-miR-759, hsa-miR-762, hsa-miR-765, hsa-miR-769-5p, hsa-miR-7705, hsa-miR-7843-3p, hsa-miR-7845-5p, hsa-miR-7849-3p, hsa-miR-7851-3p, hsa-miR-7853-5p, hsa-miR-7854-3p, hsa-miR-7976, hsa-miR-7977, hsa-miR-8056,
hsa-miR-8060, hsa-miR-8071, hsa-miR-8073, hsa-miR-8076, hsa-miR-8085, hsa-miR-8089, hsa-miR-8485, hsa-miR-873-3p, hsa-miR-874-3p, hsa-miR-875-5p, hsa-miR-876-5p, hsa-miR-877-3p, hsa-miR-887-5p, hsa-miR-891a-3p, hsa-miR-9-3p, hsa-miR-9-5p, hsa-miR-920, hsa-miR-922, hsa-miR-92a-1-5p, hsa-miR-92a-2-5p, hsa-miR-92a-3p, hsa-miR-92b-3p, hsa-miR-93-3p, hsa-miR-93-5p, hsa-miR-937-5p,
hsa-miR-939-5p, hsa-miR-940, hsa-miR-942-5p, hsa-miR-95-5p, hsa-miR-96-5p, hsa-miR-98-5p, hsa-miR-99b-5p
